Organism: Rattus norvegicus
Source: Alliance of Genome Resources disease annotations
Evidence codes: IEA electronic annotation

Associated genes (5):
- Ormdl2 (ORMDL sphingolipid biosynthesis regulator 2): implicated via orthology, IEA based on ORM2 (Sce)
- Ormdl3 (ORMDL sphingolipid biosynthesis regulator 3): implicated via orthology, IEA based on ORM2 (Sce)
- Tgfb2 (transforming growth factor, beta 2): implicated via orthology, IEA based on Tgfb2 (Mmu)
- Tgfbr1 (transforming growth factor, beta receptor 1): implicated via orthology, IEA based on Tgfbr1 (Mmu)
- Tgfbr2 (transforming growth factor, beta receptor 2): implicated via orthology, IEA based on Tgfbr2 (Mmu)

Further genes annotated to more specific terms (3):
Tgfb3 Smad2 Smad3

Disease: Loeys-Dietz syndrome
A syndrome that is characterized by increased risk of aortic aneurysm and dissection, elongated limbs, hypertelorism, bifid uvula and easy skin bruising due to mutations in TGFB3 that results in connective tissue defects.
Identifier: DOID:0050466
Synonyms: aortic and cerebral aneurysm with arterial tortuosity and skeletal manifestations; Loeys Dietz aortic aneurysm syndrome; Loeys Dietz syndrome, type 1A; Marfanoid disorder with craniosynostosis, type 2
Parent terms: is a autosomal dominant disease; is a Marfan syndrome; is a craniosynostosis; is a aortic aneurysm; is a Dissecting Aneurysm; is a Craniofacial Abnormalities
Child terms with annotated genes: Loeys-Dietz syndrome 6 (1); Loeys-Dietz syndrome 4 (1); Loeys-Dietz syndrome 2 (1); Loeys-Dietz syndrome 1 (1); Loeys-Dietz syndrome 5 (1); Loeys-Dietz syndrome 3 (1)
